papaverine
Homo sapiens, DSigDB

Evidence: PubChem bioassay activity

Targets (11):
- CBX1 (chromobox 1): Potency 0.006 uM
- CYP1A2 (cytochrome P450 family 1 subfamily A member 2)
- CYP2C19 (cytochrome P450 family 2 subfamily C member 19): Potency 5.0119 uM
- CYP2C9 (cytochrome P450 family 2 subfamily C member 9): Potency 12.5893 uM
- CYP2D6 (cytochrome P450 family 2 subfamily D member 6 (gene/pseudogene)): Potency 12.5893 uM
- CYP3A4 (cytochrome P450 family 3 subfamily A member 4): Potency 1.9953 uM; Potency 2.5119 uM
- EHMT2 (euchromatic histone lysine methyltransferase 2): Potency 5.6234 uM
- NFE2L2 (NFE2 like bZIP transcription factor 2): Potency 7.3078 uM
- PDE4B (phosphodiesterase 4B)
- TDP1 (tyrosyl-DNA phosphodiesterase 1): Potency 13.3359 uM
- THPO (thrombopoietin): Potency 12.5893 uM
